HS294T SKIN
Homo sapiens, Enrichr library Cancer Cell Line Encyclopedia

Set type: genes highly expressed in a cancer cell line relative to other lines
Resource: https://portals.broadinstitute.org/ccle/home

Genes (166):
ACP5, AGPAT1, ANGPTL7, ANO3, APOD, AQP1, ARHGEF25, ASPA, ATG101, BAIAP2L2, C10orf90, C1orf94, CADM3, CADM4, CAPS, CCL18, CD68, CDH19, CDK5, CEACAM1, CECR7, CHPF, CHPF2, CMTM5, COL11A1,
COL15A1, COL5A3, COL9A3, CTAG2, CUBN, CYB561D2, DCT, DEFB124, DGCR11, DNAH9, DNASE2B, EHD3, ENTREP3, ESRG, ESS2, EXTL1, FAM167B, FAM20A, FAT3, FBXL9P, FGFBP2, FGL2, FHDC1, FLJ39582, FOXD3,
FOXR2, GAS7, GBA3, GDNF, GPR155, GRIK2, HEPACAM, HIRA, HSD11B1L, IFITM10, IGSF11, INKA2, INMT, INSC, ITGA10, ITGB3, ITIH3, ITIH5, JOSD2, LINC00189, LINC00310, LINC00326, LINC00327, LINC01588, LINC02875,
LOC100190939, LOC100505727, LOC441601, LOXL3, LRRC15, LZTR1, MAG, MAP1LC3A, MAP2K2, MED15, MFSD12, MGAM, MMP16, MMP17, MMP8, MOG, MPZ, MRGPRX3, MRPL40, MRPS18A, MRPS6, MUC15, MYOZ2, NAA11, NFATC2,
NGFR, NPAS1, P2RX6, P2RX7, PASD1, PHLDA3, PLEKHA4, PLEKHB1, PLP1, PLPP7, PLXNB3, PPT2, PRELP, PRSS35, PTPRZ1, RCN3, REM1, RXRG, S100A1, S100A3, S100B, SCAMP3, SCRG1, SCUBE3, SDC3,
SEMA3B, SERPINA3, SERPINA5, SHC4, SHISA4, SHROOM4, SLC25A1, SLC35A2, SLC35F1, SLC37A2, SLC38A11, SLC5A3, SNAI1, SOX10, SOX5, SPATA18, SPON2, SSC5D, ST8SIA5, STK11IP, SYTL5, TAC1, TCTA, TDRD9, TEX41,
THAP7, THBS2, TMEM115, TRAF1, TRIM58, TRMT2A, TRPV4, TSPAN11, TXNRD2, UCN2, UFD1, WDR45, ZFP57, ZNF295-AS1, ZNF513, ZP4
